tRNA (cytosine-5-)-methyltransferase activity (GO:0016428)
Homo sapiens, miEAA, GO Annotations indirect mature

microRNAs (38):
- hsa-miR-1227-3p
- hsa-miR-6777-3p
- hsa-miR-5011-5p
- hsa-miR-4639-3p
- hsa-miR-6507-3p
- hsa-let-7b-5p
- hsa-miR-6767-3p
- hsa-miR-648
- hsa-miR-4536-3p
- hsa-miR-223-3p
- hsa-miR-1277-5p
- hsa-miR-6804-5p
- hsa-miR-6758-3p
- hsa-miR-190a-3p
- hsa-miR-4789-5p
- hsa-miR-3941
- hsa-miR-124-3p
- hsa-miR-935
- hsa-miR-362-3p
- hsa-miR-526b-5p
- hsa-miR-1260b
- hsa-miR-1226-5p
- hsa-miR-21-5p
- hsa-miR-149-5p
- hsa-miR-125b-5p
- hsa-miR-603
- hsa-miR-595
- hsa-miR-324-5p
- hsa-miR-5692a
- hsa-miR-16-5p
- hsa-miR-329-3p
- hsa-miR-6734-5p
- hsa-miR-455-3p
- hsa-miR-4423-3p
- hsa-miR-8485
- hsa-miR-193b-3p
- hsa-miR-6834-5p
- hsa-miR-153-5p
